# positive regulation of ARF protein signal transduction

Organism: Macaca mulatta
Source: Gene Ontology annotations
Aspect: biological process
Evidence codes: IEA electronic annotation

Any process that activates or increases the frequency, rate or extent of ARF protein signal transduction.

Genes annotated directly (1):
- MAPRE2 (microtubule associated protein RP/EB family member 2): involved in, IEA

Identifier: GO:0032014
Synonyms: up regulation of ARF protein signal transduction; up-regulation of ARF protein signal transduction; upregulation of ARF protein signal transduction
Parent terms: is a regulation of ARF protein signal transduction; is a positive regulation of small GTPase mediated signal transduction
Regulates: positively regulates ARF protein signal transduction
